GO term: lysobisphosphatidic acid metabolic process
Species: Canis lupus familiaris
Database: Gene Ontology annotations
Description: The chemical reactions and pathways involving a lysobisphosphatidic acid. A lysobisphosphatidic acid is a lysophosphatidic acid having the unusual property of a phosphodiester moiety linked to positions sn-1 and sn1' of glycerol; and two additional fatty acids esterified to the glycerol head group.
Identifier: GO:2001311
Synonyms: bis(monoacylglycerol) hydrogen phosphate (BMP) metabolic process; bis(monoacylglycerol) hydrogen phosphate (BMP) metabolism; bis(monoacylglycerol) hydrogen phosphate metabolic process; bis(monoacylglycerol) hydrogen phosphate metabolism; LBPA metabolic process; LBPA metabolism
Parent terms: is a glycerophospholipid metabolic process; is a alditol phosphate metabolic process
Aspect: biological process
Evidence codes: IBA biological aspect of ancestor; IEA electronic annotation

Genes annotated directly (2):
- ACP6 (acid phosphatase 6, lysophosphatidic): involved in, IBA; IEA
- ABHD6 (abhydrolase domain containing 6, acylglycerol lipase): involved in, IEA
